# thiamine diphosphate biosynthetic process

Organism: Rattus norvegicus
Source: Gene Ontology annotations
Aspect: biological process
Evidence codes: IBA biological aspect of ancestor; IEA electronic annotation; ISO sequence orthology

The chemical reactions and pathways resulting in the formation of thiamine diphosphate, a derivative of thiamine (vitamin B1) which acts as a coenzyme in a range of processes including the Krebs cycle.

Genes annotated directly (2):
- Slc19a2 (solute carrier family 19 member 2): involved in, IEA; ISO
- Tpk1 (thiamin pyrophosphokinase 1): involved in, IEA; IBA; ISO

Genes annotated directly: involved in, ISO (4):
- Slc25a19 (solute carrier family 25 member 19)
- Slc25a19l1 (solute carrier family 25 member 19 like 1)
- Thtpa (thiamine triphosphatase)
- Slc19a3 (solute carrier family 19 member 3)

Identifier: GO:0009229
Synonyms: thiamin diphosphate biosynthetic process; thiamin pyrophosphate biosynthesis; thiamin pyrophosphate biosynthetic process; thiamine diphosphate anabolism; thiamine diphosphate biosynthesis; thiamine diphosphate formation
Parent terms: is a thiamine diphosphate metabolic process; is a thiamine-containing compound biosynthetic process; is a organophosphate biosynthetic process
